Organism: Homo sapiens
Source: ChEA3 tissue library, lymphatic
Content: genes co-expressed with the factor in samples of this tissue

Co-expressed genes (300):
DENND4B, ATP2A3, CARMIL2, MAPK8IP3, ZMIZ2, FBRS, BLK, TFEB, CD19, TNK2, NSUN5P1, KMT2B, SBF1, ACIN1, CCDC88B, SF1, PRKD2, MAP3K14, ARHGEF1, RABEP2, CD22, SYMPK, IKBKB, CD37, POLM,
TUBGCP6, ATP13A1, DDX51, PLXNA3, ZNF783, PAX5, CSK, JADE2, DNM2, FBXO41, LENG8, PARVG, SNRNP70, SYK, AHSA2P, SRRM2, RP11-2C24.9, DCAF15, KDM4B, CYB561A3, GIGYF1, FBRSL1, RHBDF2, POU2F2, POU2AF1,
NCF1B, PPP6R1, TCF3, SETD1A, SH2B1, GRIPAP1, INPPL1, FCRL1, CD79A, CLK2, SYVN1, MLLT6, LPAR5, GGA2, PHRF1, PAN2, ST6GAL1, RP11-330H6.5, BTK, NPIPB5, SIDT1, MICAL1, CBLN3, HLA-DMB, RBM6,
SEL1L3, INO80E, MS4A1, NUP210, TBC1D27P, DOT1L, LRCH4, PITPNM1, TMEM86B, RNF44, RAPGEF1, ARHGAP27, FGD2, STAT2, PTPN6, SIDT2, CARD11, KCNN4, CARS2, SAFB2, PARP15, QSOX2, CDK5RAP3, ICOSLG, TMC8,
HLA-DOA, ARHGAP45, HDAC10, SYTL1, TLR10, HPS4, CMTR1, KLHDC4, SEMA7A, IRF3, MYO18A, CTA-150C2.20, RASGRP2, PABPC1L, BANK1, GRK2, REXO1, TNFRSF13C, DNHD1, CHERP, WDFY4, ADGRB1, SLC12A9, FUS, ZNF251,
SEPTIN9, BTBD6P1, DUSP22, CYTH1, CCDC154, RP11-231C14.4, HLA-DOB, MRPS25, AMPD3, PRR12, AKAP17A, FCHSD2, EHBP1L1, SLC2A11, RAB11FIP4, KDM2B, MYO9B, SIN3B, KCNAB3, TTLL3, WASH2P, PPM1K, FCMR, NFKB2, CD74,
IKZF3, CPSF7, ZNF707, RNF220, AKT2, NPIPB3, MICAL3, CLASRP, NPIPB11, SNAPC4, NLRC5, PRAG1, BRD4, UBA7, TAF1C, TRAPPC14, WNT10A, ILF3, FBXO46, PRCD, RASAL3, SIRT7, NCF1, PPIL2, ARHGEF2,
PLD4, PNPLA7, HLA-DQA1, FCHSD1, GMIP, SFSWAP, ZNF276, HEXD, ORAI2, U2AF2, WDR6, SRRT, TLE3, AKAP8, PI4KAP2, LARGE2, LRWD1, DERL3, CERS4, MAP4K2, HCG4P11, BICRA, NPIPA1, MAU2, ZNF395,
FCRLA, RNASET2, MAP4K1, SPIB, SLC12A3, PPP6R2, ZC3H18, ARHGAP4, VAV1, TEP1, RP4-816N1.8, SECISBP2, HLA-DQB1, UBE2O, UNC93B1, INPP5D, ANKMY1, CYBC1, PLEKHG2, CLK3, PELP1, CLEC17A, GRAPL, TLR6, BTN2A2,
CD79B, VAV2, CCDC69, CLCN7, FCRL2, CRB2, NISCH, MKNK2, TMEM268, ANGPTL6, ANAPC2, PRSS42P, INPP5E, FCGR2B, GOLGA2P5, ACSS1, TOP3B, FNBP4, SP140, FAM53B, E2F5, DBNL, CDK11A, RALGPS2, ANKRD11,
WDR91, IQSEC1, CARNS1, ANO9, ARAP1, RNF31, ZNF513, NFATC2IP, GSDMB, OGA, ANKRD13D, CPT1B, LIMD2, TRANK1, MED25, GGA3, TTC24, ZNF76, TTC21A, RECQL5, TATDN2, FAM78A, STRADA, SIPA1L3, IL18BP,
BCAS4, FMNL1, TMEM259, RANBP3, AGER, SUGP2, TMEM131, IFNLR1, TYSND1, PRRC2B, AC011816.1, PSD4, MRNIP, ADPGK, INTS6L, HIP1R, CNOT3, DEPDC5, TMEM175, LINGO3, AKAP8L, TMC6, PTOV1, SP140L, ATXN2L

Transcription factor: STAT6 (signal transducer and activator of transcription 6)
